# Bartsocas-Papas Syndrome 1

Organism: Rattus norvegicus
Source: Rat Genome Database disease ontology annotations
Evidence codes: ISO sequence orthology

Genes annotated directly (1):
- Ripk4 (receptor-interacting serine-threonine kinase 4): ISO from CTD; ISO from OMIM; ISO from ClinVar PMID:25741868

Identifier: DOID:9001939
Synonyms: Aslan multiple pterygium syndrome; BPS1; multiple pterygium syndrome, Aslan type; popliteal pterygium, lethal type; popliteal pterygium syndrome, Bartsocas-Papas type 1, multiple; popliteal pterygium syndrome, lethal type
Parent terms: is a popliteal pterygium syndrome
